Compound: PD224634
Species: Homo sapiens
Database: Probes & Drugs

Targets (4):
- CTSB (cathepsin B): covalent; biochemical pActivity 5.4
- CTSK (cathepsin K): covalent
- CTSL (cathepsin L): covalent
- CTSS (cathepsin S): covalent
